GO term: peptidyl-tRNA hydrolase activity
Species: Sus scrofa
Database: Gene Ontology annotations
Description: Catalysis of the reaction: an N-acyl-L-alpha-aminoacyl-tRNA + H2O = an N-acyl-L-amino acid + a tRNA + H+.
Identifier: GO:0004045
Synonyms: aminoacyl-tRNA hydrolase reaction
Parent terms: is a carboxylic ester hydrolase activity; is a catalytic activity, acting on a tRNA
Aspect: molecular function
Evidence codes: IBA biological aspect of ancestor; IEA electronic annotation

Genes annotated directly (5):
- MRPL58 (mitochondrial ribosomal protein L58): enables, IEA; IBA
- PTRH2 (peptidyl-tRNA hydrolase 2): enables, IEA; IBA
- ETF1 (eukaryotic translation termination factor 1): enables, IEA
- PTRH1 (peptidyl-tRNA hydrolase 1 homolog): enables, IEA; IBA
- A0A8W4FCC8: enables, IEA
